Gene set: POEMS syndrome
Species: Homo sapiens
Database: Enrichr library Rare Diseases AutoRIF ARCHS4 Predictions
Set type: genes associated with a disease
Resource: https://amp.pharm.mssm.edu/geneshot/

Genes (200):
SOCS3, ZNF710, STAB1, PIK3AP1, SIRPA, STXBP2, CASP5, CD274, OSCAR, CAPZB, HLA-A, SUSD6, PLAUR, CHMP4B, FOLR2, RIN3, RAB7B, ITGAX, IL27, SPHK1, PIM3, CD163, USF2, CD68, TLR4,
HK3, MOB3C, CTSA, ICAM1, ARHGEF11, ARHGAP31, MSC, NCF2, WBP2, TBXAS1, GRAMD1A, HCLS1, TOM1, C1QA, SOD2, SQOR, TLR8, DHX58, VASP, CCR5, LILRA6, LCP2, ITM2B, TRIM25, FGR,
SLC15A3, AMPD3, HCK, SBNO2, DENND5A, FURIN, LILRB4, CREG1, FOSL2, TMEM127, FCGRT, LITAF, PLEKHO2, MAPKAPK2, VAV1, FCER1G, PLEKHM2, OGFRL1, LYN, LAMP1, BCL3, TNFRSF1B, SPI1, GBP2, NOD2,
IER3, TNFAIP2, MX2, LILRB2, RNF19B, CD14, CYTH1, TYROBP, SIGLEC1, AQP9, TNFSF13, CTSS, IFNGR2, IRF7, ARL8A, TNFRSF14, GAK, LILRB5, OASL, CD4, ARRB2, CYBA, SLC2A6, RAB5C, TLR2,
RASSF4, SLC43A2, IL10RA, MAN2B1, TCIRG1, APOBR, ADA2, SLAMF7, LILRB1, CSF1R, LAPTM5, NIPAL4, PRKCD, TNFRSF1A, ADORA2A, SRC, C5AR1, IL1RN, ZC3H12A, FLVCR2, METRNL, MAP2K3, NFKB2, RAPGEF1, PPP1R18,
TFE3, WAS, ELF4, PIK3R5, OGFR, ABR, PILRA, ADGRE2, EFHD2, SIGLEC9, ELL, HELZ2, CYTH4, TRAF1, NUCB1, GNAI2, GAA, TMBIM1, TNIP1, ACSL1, C1QC, FMNL1, CCRL2, PTGS2, NINJ1,
NFKB1, IFI30, GAS7, NAPA, EHD1, NPL, FTL, TYMP, RELB, IRAK2, GPR84, PLEKHO1, IRF5, CHST15, LGALS9, GRINA, AP5B1, PSAP, MGAT1, PNPLA6, UNC93B1, ARHGAP27, GMIP, CHST11, CEBPB,
LGMN, AOAH, PFKFB3, TPP1, MYO9B, C3AR1, ARAP1, CTSD, CD40, CTSB, EMILIN2, NFKBIE, TAP1, RHOG, CCR1, ARHGEF2, THEMIS2, MMP19, LILRB3, SECTM1, STK40, CTSZ, GRN, TICAM1, STX11
